Organism: Homo sapiens
Source: Harmonizome dataset DisGeNET Gene-Disease Associations
Set type: disease
Association: gene-disease associations curated from genetic association studies
Measurement: genetic association by data aggregation from genome-wide association and other genetic association studies

Genes (8):
- BPIFC (BPI fold containing family C)
- CASP14 (caspase 14)
- CASP3 (caspase 3)
- CTNNB1 (catenin beta 1)
- LMNA (lamin A/C)
- MLH1 (mutL homolog 1)
- PLCD1 (phospholipase C delta 1)
- SDC1 (syndecan 1)

Gene set: Trichilemmal Cyst
Link: https://www.disgenet.org/browser/0/1/0/C2266788
